Factor: Arntl (basic helix-loop-helix ARNT like 1)
Species: Mus musculus
Database: ChIP-Atlas target genes
Method: ChIP-seq peaks within 1 kb of the transcription start site, averaged over public experiments; at most 1,000 genes are listed

Genes ranked by mean peak score (1000):
Nr1d2, Tef, Per2, Cry1, Per3, Ciart, Nup50, Nptn, Adh5, Dbp, Hapstr1, Avpi1, Nr1d1, Tbcel, Fbxo30, Nucleolin, Khdrbs1, Bnip3, Serf2, Ilf3, Gnpnat1, Cry2, Ube2q1, Ankrd12, Mapk6,
Klf11, Jade1, Mapk8, Mthfd1l, Fam76a, Ccno, Zfp292, Hif1a, Lcorl, Hlf, Dgat2, Rorc, Atl3, Coq10b, Bhlhe40, Pip4p1, Eef2k, Ntpcr, Ccne2, Pard6b, AW549877, Marchf8, Klf16, Rnf145, Trim37,
Slc27a2, Aven, Gmfb, Usp28, Slc35a5, Atg3, Ccdc85b, Osbpl2, Sde2, Hmgn2, Utp11, Usp36, Mknk2, Golga5, Eps15l1, Ddx50, Rsad1, Taf1c, Napa, Cnn3, Ttc39b, Atxn3, Cdk4, Cuta, Upp2,
Abcf2, Zcwpw1, Mepce, Nampt, Phospho1, Phf1, Sertad1, Tspan4, Lamp1, Lss, Bhlhe41, Slc20a1, Ptp4a2, Ypel5, Gpr146, Gga2, Cops7a, Anks3, Dnaaf8, Pus7, Snx8, Tulp4, Mllt1, Mex3d, Trpm7,
Dnajc16, Junb, Abcf1, Pcbp1, Ifrd2, Hdgf, Tatdn2, Ppp1r3e, Klf15, Dvl2, Atf7, Pms2, Aimp2, Supv3l1, Pbld2, Hnrnph3, Zswim7, Ttc19, Pfkl, Smim14, Ralb, Cdyl, Rpp38, Lamtor4, Ubald1,
Zzz3, Nfix, Zbtb35, Pdxk, Rnaseh2b, Rmnd1, Dcph1, Fnip1, Rab3gap2, Ndufa6, Usp2, Sertad2, Pgm2l1, Dynlt2a2, Dynlt2a3, Txndc16, Gpr137c, Odc1, Herpud1, Slc60a2b, Eif5a2, Srm, U2surp, Foxo3, Trappc10,
Tet3, Sox12, Dis3l2, Shmt1, Arrdc1, Wee1, Ubtd1, Mms19, Slc26a2, Qdpr, Ado, Inmt, Hoga1, Ccdc88c, Hes1, Tcte3, Rps6ka4, Cyth1, Per1, Ppia, Ski, Mfsd1, Phf20, Ermardl1, Lrp1,
Ermardl2, Dnpep, Pigw, Myo19, Wdr38, Rhebl1, Pdcd4, Mphosph9, Mtrfr, Dusp7, Cdk5r1, Hdac11, Nfe2l2, Xpot, Qki, Mknk1, Pabpc4, Lrp3, Rev1, Ino80, Senp3, Eif4g1, Ntsr2, Slc30a1, Crebrf,
C1qbp, Slc41a1, Zbtb7b, Mcfd2, Kmt2c, Tmem222, Frmd6, Slc25a39, Nopchap1, Mthfr, Clcn6, Esrra, E030018B13Rik, Pcx, Anxa7, Macrod1, Sorbs3, Dusp12, Ccdc9, Tomm20, Coq8a, Cnnm2, Polr2l, Ndufaf4, Rcbtb1,
Pim3, Ermard, Etnk2, Dlgap4, Insig1, Ldha, Tmem185b, Eif4a1, Bsg, Hnrnpf, Ppp1r3c, Cetn3, Plbd2, Prdx6, Gtf3a, Trim45, Atf3, Dnajb5, Usp53, Yif1b, Spag4, Mcoln1, Osbpl5, Vps26a, Gid4,
Sec24a, Usp22, Clcn2, Ercc6, Spring1, Rnft2, Klf10, Dnajb9, Hsdl1, Dnaaf1, Casc3, Meig1, Ppm1l, Pes1, Stag1, Riox2, Ppm1a, Xpnpep3, St13, Mrpl48, Wars2, P2ry2, Ecsit, Dazap1, Krr1,
Sox7, Slc35a4, Apbb3, Zmym6, Ctsd, Vars1, D17H6S56E-5, Lipe, Nutf2, Egln2, Ubfd1, Ears2, Pla2g6, Naaa, Hnrnpa1, Cbx5, Laptm4a, Susd6, Albfm1, Repin1, Cc2d1b, Ehmt2, Serpine1, Arrb2, Met,
H2-DMa, Brd2, Ipo5, Cfh, Pou2f1, Senp8, Myo9a, Polr2h, Trim8, A430005L14Rik, Ppat, Paics, Klf9, Bahcc1, Taf8, Tesmin, Zkscan6, Aph1b, Bmp2k, Acsl1, Leng9, Por, Kdm4b, Rrp9, Parp3,
Ankrd37, Jmy, Ppp1r15b, L3hypdh, Jkamp, Sumo2, Hbp1, Ddx39a, Crtc1, Fam241a, Ldlrad3, Rbm4b, Vps13a, Rassf6, Ptpa, Crat, Ddx59, Plag1, Wdsub1, Wdr4, Eif1ad, Banf1, Setd4, Prrg4, Phf7,
Bap1, Vdac1, Ptprs, Atp2b1, Gstt2, Sanbr, Nat10, Gbe1, Gpd1l, Cndp2, Acvr1b, Fam50a, Snai3, Pipox, Ran, Dmac2, Mtrex, Dhx29, Hcfc2, Ngef, Neu2, Trmo, Fkbp4, Arhgap12, Ndel1,
Map2k7, Mtrr, Fastkd3, Syde2, Hexa, Amdhd2, Parp1, Gcat, Foxred2, Rab3il1, Fnip2, Usp20, BC005624, Sesn1, Cep57l1, Slc29a2, 2410002F23Rik, Rasl11b, Xndc1, Rnf121, Asmt, Siah2, Atic, Derl3, Glrx5,
Matr3, Rrn3, Azin1, Polr3b, Lonp1, Catsperd, Stt3b, Nup210, Jph1, Smad2, Hs6st1, Hspe1, Hspd1, Ip6k1, Ogfrl1, Tbccd1, Dnajb11, Nmnat3, Mat2b, Fech, Engase, Hilpda, Arl4a, Lmbr1l, Ttc7,
Mnt, Pnrc1, Mxd3, Larp1, Tmc7, Hsf1, Bop1, Cited2, Gne, Mettl13, Taf4b, Zfp36l2, Mars2, Spns2, Alpk1, Insig2, Cep295, Aldoc, Rbbp6, Ube2q2, Atp6v0b, Mrpl36, Rps11, Gtf2a1, Gas2,
Fancf, Lrrc63, Lcp1, Tor1aip2, Tmem97, Mrpl54, Odad4, Zc3h8, Vkorc1, Kdm4c, Mrpl23, Zfp526, Tdrd3, Xrcc1, Hspa9, Mbd3, Dmxl2, Tom1, Hps5, Gtf2h1, Hebp1, Dedd2, Pdcd11, Atp5mk, Rpia,
Dctpp1, Aph1c, Rmnd5a, Scaf11, Nolc1, Xpo7, Lamc1, Iba57, Hjurp, A730008H23Rik, Luc7l2, Hinfp, Ppara, Pdia3, Catsper2, Bax, Nfe2, Ptp4a1, Slc7a2, Eif6, Lrrc58, Prkaca, Maco1, Ankrd28, Lsm1,
Bag4, Txnip, Atp6v1h, Adpgk, Ccnh, Gnb1, Kng2, Hook2, Ube3d, Kdm2a, Vps8, Parp6, Usp4, Cbfa2t2, Rasd2, Dock9, Tada2a, Znrf2, Max, Nbeal2, Cep85, Cfap20, Uqcc6, Rassf1, Top1mt,
Utp15, Ankra2, Sil1, Hey1, Faf1, Atp6v1c1, Lyset, Moap1, Gpn3, Fam216a, Narf, Vps26c, Znrf3, Pbrm1, Tbc1d15, Abhd14a, Rps9, Parp2, Pcgf5, Clcn7, Abcc2, Selenbp1, Ywhag, Gfod1, Shld2,
Glud1, Gprc5c, Triobp, Dyrk1b, Tle6, Trip6, Slc5a6, Atraid, Vps33a, Focad, Meiosin, Arfgap3, Cipc, Usp42, Pip5k1c, Tbl2, Zbtb8os, Rbbp4, Smg9, Pgp, Coa7, Cln5, Epop, Tmem131l, Chlsn,
Sirt1, Rpl14, Slc25a33, Gtf2f1, Nme2, Ubr5, Mia2, Cyp20a1, Plin5, Cecr2, Mtch2, Rnf115, Polr3c, Mindy2, Spout1, G6pc3, Asph, Stk40, Tmem43, Chchd4, Urgcp, Mgll, Mbnl1, Unc5d, Slc60a2a,
Fntb, Ssr1, Ccdc134, Arhgap42, Slc25a13, Cln6, Hps1, Mxd4, Rragc, Strbp, Rnf13, Colgalt1, Rras, Gatd3a, Atp7b, Alg11, Ctsf, Arhgap35, Adi1, Pgrmc2, Ctdp1, C1rl, Cln3, Acp5, Cdv3,
Afg2a, Nudt6, Camta1, Lipt2, Yaf2, Pnpo, Ogdh, Retreg2, Cnppd1, B3galnt2, Edf1, Tmem175, Gak, Susd1, Selenos, Slc10a3, Gm44504, Impact, Sgtb, Nln, Ndrg1, Opa3, Odf2, Arfgap2, Irs2,
Hook1, Ube2n, Pdk1, Cdk20, BC049762, Tsga10, Nfx1, Slc38a9, Dnajc13, Plekhg3, Abhd11, Osbpl1a, Snx5, Mgme1, Inpp5e, Map3k14, Zfp706, Fggy, Dyrk1a, Pex10, Cfap410, Abhd14b, Mxi1, Styx, Capn10,
Fbl, Zbtb25, Zbtb1, Slc6a6, Asb7, Slc4a2, Naa30, Csrnp1, Inf2, Bod1l, Polr3h, Urad, Slc17a9, Nck1, F3, Trim65, Atxn2, Adck5, Dbi, 3110009E18Rik, Usp49, Ahcyl2, Mvd, Eid1, Slc49a4,
Cobll1, Ctsl, Ddhd2, Gns, Tada1, Acaa2, Tbc1d5, Arsa, Prr3, Gnl1, Alkbh5, Cyp46a1, Pitpnb, Exoc6, Rdh9, Mydgf, Hsph1, Npm1, Smarca4, Fcgrt, Hint3, Rab5a, Zfp141, Leng8, Cpn1,
Ugt1a1, Pfkfb2, Ccdc6, Tbc1d14, Pten, Mtdh, Kmt2a, Sik2, Slc25a22, Smad3, Akap11, Lap3, Kifc5b, Mafk, Dact3, Calm3, Nr2f2, Ap3d1, Nars2, Ehd1, Bckdha, Nme6, Ntmt1, Reep3, Adcy10,
Kng1, Dusp3, Matcap1, Gnpda1, Ddt, Exosc5, Uvrag, Zfyve9, Ppfibp2, Kansl2, Prdm4, Pck1, Fkbp3, Ninj1, Zbed4, Pnpla7, Mrpl41, Rnf43, Tsnax, Cisd3, Snai1, Cth, Clmb, Rybp, Hacl2,
Nim1k, Cpeb2, Klf13, Slc25a32, Dcaf13, Zc3h6, Pmm1, Mxd1, Tjp3, Eprs1, Mccc2, Hsf2, Slc6a9, Cryzl1, Uchl5, Ro60, Tmem192, Fadd, Acsf2, Mob3a, Izumo4, Clpp, Ifrd1, Angptl4, Birc6,
Dapk2, Pld6, Ap5z1, Saysd1, Srebf1, Ago3, Arrdc4, Erlin1, Gstm1, Txnl4a, Naa12, Leprot, Knstrn, Sap18b, Sap18, Canx, Mob1b, Fzr1, Cask, Scap, Klf3, Gna13, Ola1, Pus7l, Irak4,
Gtf3c4, Ddx31, Slc7a5, H2ac25, Lrig1, Ggnbp2, Lonrf1, Abca8b, Pdpr, Actr3, Wbp2, Steap3, Ttll5, Paxip1, Erg28, Ap1ar, Irak1bp1, Agpat5, Nrep, Aatf, Cstf1, Aurka, Cpeb1, Sft2d2, Tex14,
Lrrc8a, Enpp1, Rad51c, Calr3, 1700030K09Rik, Ddb1, Bmp7, Ptbp1, Pcsk9, Gtpbp2, Slf2, Thap4, Atg4b, Ces1e, Zbtb14, Vkorc1l1, Mfap3l, Slc35g1, Pola2, Tomt, Lamtor1, Nmd3, Nup188, Dolk, Slc25a1,
Syncrip, Polr3g, Mblac2, Vav2, Arid4a, Pgcka1, Tom1l1, Echs1, Snapin, Stk35, Ccdc38, Amdhd1, Pfkfb3, Ints6, Tmem37, Rbfox2, Atp8b1, Atosa, Slc35h1, Lactb2, Fnbp4, Rps6ka5, Rnf130, Cdk13, Hacd3,
Stard4, Spsb1, Snrpa, BC024978, Ccny, Ggact, Il1rap, Senp5, Nme1, Dhps, Bkgd, Zdhhc12, Oasl1, Tom1l2, Drc3, Snrnp25, Ttc7b, Lima1, Nr3c1, Rmc1, Mal2, Metrnl, Rnmt, Mims1, Shb,
Wdr81, Aifm2, Kifc1, Adprh, Glrx3, Zcchc2, Telo2, Capn15, Znhit6, Cdk7, Plcxd2, Ddit3, Hes6, Slc38a4, Msmo1, Mapre2, Gar1, Cmss1, Fam91a1, Mrto4, Emc1, Tsc1, Tars3, Txnl1, Syne4,
Alg1, Mpc1, Entpd7, Ttc32, Ctps1, Fbxo3, 4931422A03Rik, Dpf2, Rrp8, Ilk, Gpr155, Atp1a1, Marveld1, Tlcd1, Slc61a1, 1810055G02Rik, Cic, Dars1, Fcna, Dcun1d4, Polg, Slc33a1, Dffb, Sdad1, Tmem86a,
Qtrt2, Ccdc191, Pik3r2, Bbs7, Gys2, Fbxo33, Clcn4, Camsap1, Lrba, Gtf2e2, Carm1, Tnrc6c, Cul5, M6pr, Mtch1, Fkbp5, Pex39, Mmaa, Akap9, Atg14, Lmnb1, Gclm, Peak1, Hmg20a, Acy3
